Nestor-Guillermo progeria syndrome
Homo sapiens, Alliance of Genome Resources disease annotations

A progeroid syndrome that is characterized by lipoatrophy, osteoporosis, and very severe osteolysis. Patients have no cardiovascular impairment, diabetes mellitus, or hypertriglyceridemia, but suffer profound skeletal abnormalities that affect their quality of life and that has material basis in homozygous mutation in the BANF1 gene on chromosome 11q13. Onset is after 2 years of age.

Identifier: DOID:0081334
Synonyms: NGPS; PROGERIA SYNDROME, CHILDHOOD-ONSET, WITH OSTEOLYSIS; PSCOO
Parent terms: is a autosomal recessive disease; is a progeroid syndrome; is a Progeria Syndrome, Childhood-Onset; is a Osteolysis
Evidence codes: IAGP association of genotype and phenotype; IEA electronic annotation

Associated genes (2):
- BANF1 (barrier to autointegration nuclear assembly factor 1): implicated via orthology, IEA based on baf (Dme), baf-1 (Cel) | implicated, IAGP
- BANF2 (BANF family member 2): implicated via orthology, IEA based on baf (Dme), baf-1 (Cel)
